Organism: Canis lupus familiaris
Source: Gene Ontology annotations
Aspect: biological process
Evidence codes: IBA biological aspect of ancestor; IEA electronic annotation

Genes annotated directly (1):
- DUSP6 (dual specificity phosphatase 6): involved in, IBA; IEA

Further genes annotated to more specific terms (14):
TBX20, GSK3A, ACACB, EDN1, BMP10, TBX2, BMPR1A, TBX5, NOG, YAP1, ZFPM2, NOTCH1, PROX1, ERBB4

GO term: regulation of heart growth
Any process that modulates the rate or extent of heart growth. Heart growth is the increase in size or mass of the heart.
Identifier: GO:0060420
Parent terms: is a regulation of organ growth; is a regulation of multicellular organismal development
Regulates: regulates heart growth
Child terms with annotated genes: regulation of cardiac muscle tissue growth (12); positive regulation of heart growth (11); negative regulation of heart growth (3)
